Organism: Homo sapiens
Source: DisGeNET, all sources
Class: Neoplastic Process

Score below 0.1, mostly text-mined (16):
- BCL2 (BCL2 apoptosis regulator)
- KLK3 (kallikrein related peptidase 3)
- AR (androgen receptor)
- CCND1 (cyclin D1)
- E2F1 (E2F transcription factor 1)
- EGF (epidermal growth factor)
- EGR1 (early growth response 1)
- FOLH1 (folate hydrolase 1)
- HIF1A (hypoxia inducible factor 1 subunit alpha)
- HPR (haptoglobin-related protein)
- PAWR (pro-apoptotic WT1 regulator)
- PTEN (phosphatase and tensin homolog)
- STAT3 (signal transducer and activator of transcription 3)
- SPHK1 (sphingosine kinase 1)
- F2RL3 (F2R like thrombin or trypsin receptor 3)
- PWAR4 (Prader Willi/Angelman region RNA 4)

Disease: hormone-resistant prostate cancer
UMLS: C3898877
